Organism: Homo sapiens
Source: Gene Ontology annotations
Aspect: biological process
Evidence codes: IEA electronic annotation

Genes annotated directly (1):
- SLC50A1 (solute carrier family 50 member 1): involved in, IEA

Further genes annotated to more specific terms (2):
SLC5A1, SLC5A2

GO term: glucoside transport
The directed movement of glucosides into, out of or within a cell, or between cells, by means of some agent such as a transporter or pore. Glucosides are glycosides in which the sugar group is a glucose residue.
Identifier: GO:0042946
Parent terms: is a glycoside transport
Child terms with annotated genes: alpha-glucoside transport (2)
